Organism: Homo sapiens
Source: Enrichr library Rummagene signatures
Set type: gene sets mined from supplementary tables of open-access papers
Resource: https://rummagene.com/

Labelled down (142):
AAK1 ADAM17 ALDH1A1 AMBRA1 APOE ARIH2 B3GALT4 BCAM BIRC5 BORCS6 BPTF CAMKV CCT6A CMA1 CNTLN COMT CTIF CYP27B1 DAG1 DGCR2 DGKH DHRS9 DHX9 DUSP6 E2F2
ELK4 EZR FAM149B1 FAM174C FAM204A FARS2 FAXDC2 FOXC1 FTSJ3 G3BP2 GCNT4 GREB1 GTF2A1 HCFC1 HCN2 HLA-DOA HNF4A HOXA4 HPCAL1 HSP90AA1 HSP90AA4P IL6R IMP3 IMP4 ITPR2
KCTD17 KIF22 KIF3C KIR2DL1 KIR2DL2 KIR2DL3 KIR2DL4 KIR2DL5A KIR2DL5B KIR2DP1 KIR2DS1 KIR2DS2 KIR2DS3 KIR2DS4 KIR2DS5 KIR3DL1 KIR3DL2 KIR3DL3 KIR3DP1 KIR3DS1 KLHL9 LAIR1 LAIR2 LIG1 LRRC36
LRRFIP1 MACROD1 MAP3K1 MBTD1 METRN MIER2 MLEC MPHOSPH9 MRM1 MRPL12 MRPL34 MRPL4 MSRB2 MST1R MUC5AC NCOA3 NEDD8 NENF OPA3 PAK4 PELP1 PER3 PHC3 PKNOX1 POLR1G
PPP1R10 PPP1R7 PPP4R4 PRKG1 PTP4A3 RBP1 RGR RPRM RRBP1 RRP15 RRS1 RSU1 SEC63 SLC17A7 SLC24A1 SLC30A6 SLC35F6 SMPD2 SPHK2 SPON1 ST3GAL2 STYXL1 SURF1 SYNJ2 TFAM
TGM2 THBS2 THRA TNS4 TRAK2 TRMO UBE2L6 UCP3 URB1 VAC14 VAMP3 VAMP5 VPS13D YJU2 ZER1 ZNF335 ZZEF1

Gene list: PMC8767007-Table 1.XLSX-DOWN CKD-GSE43484
Study: PMC8767007, GSE43484
